Esophagus - Muscularis Male 20-29
Homo sapiens, Enrichr library GTEx Tissues V8 2023

Set type: genes expressed above or below average in a tissue or tissue sample
Resource: https://gtexportal.org/home/

Up-regulated or higher (100):
RARB PRUNE2 RPS6KA5 SCUBE1 ALDH1B1 PPP1R12A LPP RGMA RGS2 ACTG2 CYSLTR1 COL4A6 SYNPO2 FAM124A FOXF2 TTC23 CNTNAP3B MYH11 PGM5 ARSB SYDE2 PALLD S1PR3 PYGB TRPC6
ITGA1 SMTN CACNB2 SLC2A12 KANK2 SACK1D SYNM AARD NKD1 ADH5 KCNB1 ADCY5 SLITRK3 HLF ACTN1 STON1 ABCC1 DHX35 NRP2 COL4A5 JPH2 FOXP1 FNBP1 ANTXR2 CCDC69
NKX6-1 WWTR1 WLS FOXF1 AMOTL1 CNTNAP3 TPBG SEMA3A NT5DC3 HPSE2 CHRM3 CST5 MYL9 MYLK ADRB3 DPYSL3 KCNQ4 RBPMS ANKS1A ARMC9 SLC27A6 SEMA3E SLC2A9 BTC GPC4
DGKG IL33 SGMS2 CACNA1H TEAD3 KLHL42 PLEKHO1 FBXO30 HOXA4 ARHGAP10 LHCGR RGMB DNAH11 KCNMB1 DAAM2 LSM11 EPHA7 NTN1 ZNF503 CALD1 LMOD1 PARVA OCRL SORBS1 ARHGEF26
